Organism: Drosophila melanogaster
Source: Gene Ontology annotations
Aspect: biological process
Evidence codes: IMP mutant phenotype

Genes annotated directly (3):
- cora (coracle): involved in, IMP PMID:15501220
- Gli (Gliotactin): involved in, IMP PMID:15501220
- spen (split ends): involved in, IMP PMID:15596016

GO term: maintenance of imaginal disc-derived wing hair orientation
Ensuring that hairs in the imaginal disc-derived wing continue to point distally during development, following the initial establishment of wing hair polarity.
Identifier: GO:0035321
Synonyms: maintenance of wing hair orientation
Parent terms: is a proximal/distal pattern formation; part of imaginal disc-derived wing hair organization
